nucleoside phosphotransferase activity
Xenopus laevis, Gene Ontology annotations

Catalysis of the reaction: a nucleotide + a 2'-deoxynucleoside = a nucleoside + a 2'-deoxynucleoside 5'-monophosphate.

Identifier: GO:0050146
Parent terms: is a phosphotransferase activity, alcohol group as acceptor; is a nucleobase-containing compound kinase activity
Aspect: molecular function
Evidence codes: IEA electronic annotation; ISS sequence or structural similarity

Genes annotated directly (2):
- nt5c2.L (5'-nucleotidase, cytosolic II L homeolog): enables, IEA; ISS (has input adenosine 5'-monophosphate(2-); has input inosine); ISS (has input 2'-deoxyguanosine 5'-monophosphate(2-); has input inosine); ISS (has input uridine 5'-monophosphate(2-); has input inosine); 4 more
- nt5dc4.L (5'-nucleotidase domain containing 4 L homeolog): enables, IEA
